# Loeys-Dietz syndrome 3

Organism: Xenopus tropicalis
Source: Alliance of Genome Resources disease annotations
Evidence codes: IEA electronic annotation

A Loeys-Dietz syndrome that has material basis in heterozygous mutation in the SMAD3 gene on chromosome 15q.

Associated genes (1):
- smad3 (SMAD family member 3): implicated via orthology, IEA based on SMAD3 (Hsa)

Identifier: DOID:0070237
Synonyms: ANEURYSM-OSTEOARTHRITIS SYNDROME; aneurysms-osteoarthritis syndrome; LDS1C; LDS3; LOEYS-DIETZ SYNDROME, TYPE 1C; Loeys-Dietz syndrome with osteoarthritis
Parent terms: is a Loeys-Dietz syndrome
